Organism: Homo sapiens
Source: Biocyc, Enrichment Map gene sets

Genes (10):
NME3, DTYMK, CMPK2, CMPK1, NME7, NME2, NME6, NME4, NME1, NME5

Pathway: pyrimidine deoxyribonucleotide phosphorylation
Identifier: PWY-7197
